Organism: Homo sapiens
Source: Harmonizome dataset GeneRIF Biological Term Annotations
Set type: biological term
Association: gene-biological term associations from literature-supported statements describing functions of genes
Measurement: association by literature curation

Genes (9):
AURKC BCL2L1 BIRC5 CASP3 CCNE1 LATS2 PPP1R13B STMN1 TP53

Gene list: polyploid
